# Inositol phosphate metabolism

Organism: Homo sapiens
Source: miEAA, miRPathDB Reactome mature

microRNAs (5):
hsa-miR-6717-5p hsa-miR-200c-5p hsa-miR-7973 hsa-miR-8053 hsa-miR-4653-3p
